Organism: Homo sapiens
Source: Enrichr library GeDiPNet 2023
Set type: genes associated with a disease
Resource: http://gedipnet.bicnirrh.res.in/

Genes (29):
- CD79B (CD79b molecule)
- NFKB1 (nuclear factor kappa B subunit 1)
- MS4A1 (membrane spanning 4-domains A1)
- HYDIN (HYDIN axonemal central pair apparatus protein)
- DNAAF1 (dynein axonemal assembly factor 1)
- CD79A (CD79a molecule)
- TAP2 (transporter 2, ATP binding cassette subfamily B member)
- IL2RG (interleukin 2 receptor subunit gamma)
- DNAH11 (dynein axonemal heavy chain 11)
- ATM (ATM serine/threonine kinase)
- TNFRSF13B (TNF receptor superfamily member 13B)
- NBN (nibrin)
- TNFSF12 (TNF superfamily member 12)
- PLG (plasminogen)
- RPGR (retinitis pigmentosa GTPase regulator)
- MGP (matrix Gla protein)
- TNFRSF13C (TNF receptor superfamily member 13C)
- GNPTAB (N-acetylglucosamine-1-phosphate transferase subunits alpha and beta)
- CD19 (CD19 molecule)
- ICOS (inducible T cell costimulator)
- DRC4 (dynein regulatory complex subunit 4)
- NFKB2 (nuclear factor kappa B subunit 2)
- IL17RA (interleukin 17 receptor A)
- RNF168 (ring finger protein 168)
- CR2 (complement C3d receptor 2)
- TAPBP (TAP binding protein)
- PRKCD (protein kinase C delta)
- TAP1 (transporter 1, ATP binding cassette subfamily B member)
- CD81 (CD81 molecule)

Gene set: Bronchitis
